microRNA set: MHC class I protein binding
Species: Mus musculus
Database: miEAA, miRPathDB GO Molecular function mature

microRNAs (5):
- mmu-miR-148a-3p
- mmu-miR-148b-3p
- mmu-miR-152-3p
- mmu-miR-1960
- mmu-miR-378a-3p
